# FOXA1 (forkhead box A1) (part 9 of 12)

Organism: Homo sapiens
Source: UniBind robust binding sites
Method: ChIP-seq peaks with a well-placed motif match, within 1000 bases of a transcription start site; from most of the collection's experiments

Genes with a site, most supported first, continued:
ENSG00000229093, TRIM6-TRIM34, OR52N3P, SMPD1, TPP1, OR10A4, OLFML1, EIF3F, SCUBE2, AP006259.1, RNF141, ENSG00000254957, USP47, MIR6124, TEAD1, RN7SKP151, ENSG00000240454, MIR6073, RPL34P24, SAAL1, SAA3P, NAV2-AS4, PRMT3, RNA5SP338, RNU6-783P,
LUZP2, ENSG00000255505, FIBIN, ENSG00000242527, ENSG00000255094, LINC02755, ENSG00000285283, ENSG00000254537, ENSG00000215380, RNU6-99P, AC023442.2, HNRNPKP3, AC068205.2, C11orf96, ENSG00000255267, MIR3160-1, MIR3160-2, NDUFS3, MTCH2, PTPRJ, ENSG00000290402, OR10AK1P, OR8H3, OR8U3, OR5M9,
OR5M6P, ENSG00000166693, OR2AH1P, OR5BQ1P, PRG3, OR6Q1, ENSG00000254853, AP003557.2, ENSG00000197254, FAM111B, ENSG00000289635, AP002358.1, PATL1-DT, OOSP3, OOSP2, MS4A15, AP000777.2, PTGDR2, CD5, ENSG00000289562, SNORA57, CSKMT, ENSG00000255432, C11orf98, LBHD1,
ENSG00000256181, LGALS12, PLAAT4, ENSG00000256280, STIP1, BAD, LOC102723878, AP005273.2, ENSG00000289058, MIR192, MIR194-2HG, ENSG00000254455, SLC22A20P, AP000944.1, FRMD8, NEAT1, MAP3K11, PCNX3, SIPA1, CFL1, AP006287.2, B4GAT1, ENSG00000256349, RHOD, ANKRD13D,
FAM86C2P, NDUFS8, GLTC1, CHKA, ENSG00000255236, AP003071.3, TPCN2, LINC02953, DNAJB6P5, FAM86C1P, ENSG00000291186, DEFB108B, ENSG00000255296, FOLR1-AS1, AP002761.4, RAB6A, AP002770.1, MRPL48, PAAF1, COA4, AP001372.1, ENSG00000279353, RNF169, SLCO2B1, MIR326,
WNT11, ALG8, KCTD21-AS1, MIR4300HG, RAB30-DT, HNRNPCP6, CCDC83, ENSG00000279742, ENSG00000288809, CCDC81, LOC101929104, CTSC, NOX4, EEF1A1P49, ENSG00000280167, ENSG00000255666, AMOTL1, KDM4E, ENSG00000282834, ENSG00000270753, ANGPTL5, RPL21P96, ENSG00000270449, CARD16, RNU2-60P,
ENSG00000212397, ENSG00000227487, ANKK1, AP003174.1, AP000757.2, KMT2A, H2AX, ENSG00000254590, POU2F3-AS1, TECTA, BSX, ENSG00000229254, ENSG00000290695, FYRD1, ENSG00000254941, ENSG00000254943, HEPACAM, CCDC15, CCDC15-DT, LOC403312, CHEK1, ENSG00000288907, AP001893.3, ST3GAL4, LOC105369558,
RNU6-874P, BARX2, PRDM10, PRDM10-DT, ELOBP2, NTM, LOC100419058, ENSG00000279711, OPCML, AP004606.1, ENSG00000285735, AC004765.1, AC005343.1, CACNA2D4, ENSG00000256721, AC005414.1, ENSG00000246627, FKBP4, TEAD4, TSPAN9, ENSG00000250770, FGF23, ENSG00000255983, RN7SL391P, ENSG00000285238,
ZNF384, ENSG00000289303, LAG3, GPR162, ENSG00000290059, NECAP1, FAM66C, PZP, KLRC3, TAS2R8, TAS2R12P, AC244131.2, RNU6-590P, PLBD1, PLBD1-AS1, H2AJ, ENSG00000289909, WBP11, C12orf60, SUPT16HP1, ENSG00000255909, ENSG00000256879, RECQL, GOLT1B, ENSG00000256371,
RPL21P102, AC019209.2, RNA5SP354, ENSG00000290042, ENSG00000256378, AC008011.2, AC009318.3, AC009320.1, RNU5F-4P, ENSG00000242314, ENSG00000257852, BICD1-AS1, AC026356.1, CPNE8, ENSG00000257718, ENSG00000257228, ENSG00000257225, ENSG00000278896, ENSG00000257763, DRC2, RPL32P27, ARF3, ENSG00000272822, DDN, KCNH3,
AC020612.4, PRPF40B, FMNL3, MIR1293, RNU6-1273P, RPL35AP29, KRT7, KRT1, ENSG00000258071, KRT78, ENSG00000258074, MAP3K12, ATP5MC2, CALCOCO1, RN7SKP289, ENSG00000275589, PPP1R1A, OR9K1P, OR9R1P, OR6C71P, TMT1B, ENSG00000257966, AC034102.8, MYL6B-AS1, ENSG00000274823,
RN7SL809P, ENSG00000258679, LRP1-AS, R3HDM2-DT, B4GALNT1, ENSG00000257159, LRIG3-DT, AC046129.1, MON2-AS1, RNU6-399P, AC048341.2, RPL14P1, ENSG00000257664, AC025576.1, RASSF3, AC078962.3, RPSAP52, LINC02408, SAXO6, FRS2, LRRC10, ENSG00000279551, KCNMB4, AC083809.1, LOC124902964,
LINC02444, RNU6-1012P, KCNC2, ENSG00000258077, NAP1L1, RTN4IP1P1, ENSG00000258026, ENSG00000258193, LOC101059974, KITLG, GALNT4, ENSG00000270344, ENSG00000258224, LINC02412, RN7SL737P, CEP83-DT, NTN4, ENSG00000285030, BLTP3B-DT, SLC17A8, AC138360.1, ENSG00000258033, ARL1, AC063948.1, RNA5SP367,
MYBPC1, CHPT1, ENSG00000258230, AC079907.1, AC084364.3, LOC124900318, TDG, ENSG00000288744, AC089983.2, TXNRD1-AS1, NUAK1, ENSG00000290003, RFX4, AC079385.2, AC079385.3, PWP1, SELPLG, SSH1, ENSG00000256262, ALKBH2, UBE3B, MYL2, LINC01404, ENSG00000257624, ENSG00000257359,
ENSG00000287982, SUDS3, AC026367.2, RPL17P37, AC087885.1, HSPB8, PRKAB1-AS1, ENSG00000239881, CABP1, UNC119B, ENSG00000257097, ENSG00000252192, DDX55, AC068790.2, AC068790.5, RPL22P19, ENSG00000279233, ENSG00000278866, AC117373.2, FZD10, FZD10-AS1, AC063926.1, ENSG00000279940, ENSG00000256810, ENSG00000279455,
SNORA49, AC138466.3, P2RX2, ZNF26, ZNF84, ZNF84-DT, ENSG00000256825, ENSG00000206192, AL137001.1, IL17D, ENSG00000233405, ENSG00000235438, AL512484.1, ENSG00000234685, ENSG00000262619, LINC00327, ENSG00000233963, RBBP8P2, SLC46A3, LINC00572, ENSG00000232117, ENSG00000236094, BRCA2, AL138820.1, AL139081.1,
H2ACP1, CSNK1A1L, ENSG00000274549, ENSG00000274317, ENSG00000229437, LHFPL6, ENSG00000288542, SLC25A15, ENSG00000176268, LOC105370174, RNU6-74P, AKAP11, TNFSF11, EPSTI1, AL162713.2, ENSG00000226519, RN7SL288P, RUBCNL, AL161421.1, ENSG00000223724, ENSG00000288743, ENSG00000229906, RNY1P6, MRPS31P5, AL159156.1,
LINC00395, ENSG00000285764, ENSG00000237849, PCDH9-AS1, RPSAP53, LINC00383, LOC124900344, AL137244.1, LOC124903183, MYCBP2, LOC127898562, OBI1-AS1, POU4F1, AL158064.1, SLITRK1, SOX21, SOX21-AS1, DNAJC3, MIR4501, AL353581.1, RPL7AP61, AL445223.1, RNU6-83P, ENSG00000288581, ENSG00000289594,
RNU1-24P, RNY1P2, METTL21C, AL445649.1, AL359436.1, AL161431.1, ENSG00000289010, ENSG00000290808, ENSG00000225870, LINC00354, ATP11A, ENSG00000274922, ENSG00000235280, ENSG00000289354, SLC9D1, BX072579.1, LINC00454, OR11G1P, RNASE9, RPS26P9, ENSG00000258963, RNASE1, OR5AU1, LINC00641, TRAV6,
TRAV9-2, TRAV33, ENSG00000289495, TRAV38-2DV8, TRDD3, TRAJ9, TRAJ8, ENSG00000259054, REM2, HOMEZ, LOC105370409, TM9SF1, ENSG00000288820, NOP9, LTB4R, LOC124903413, ENSG00000257986, ENSG00000257503, RPS27AP4, MIR3171, ENSG00000258648, ENSG00000258474, ENSG00000258655, AL161665.1, RNU6-7,
ENSG00000280281, NPAS3, RPL23AP70, AL133163.2, ENSG00000279972, DOCK11P1, AL118556.1, ENSG00000258711, AL139317.3, OTX2-AS1, LOC124903324, AL355834.1, NAA30, ENSG00000258782, ENSG00000258563, ENSG00000258692, ENSG00000258964, SYT16, LOC124900352, RPPH1-2P, ENSG00000214759, RAD51B, ENSG00000258623, PCNX1, AC004825.2,
SIPA1L1, AC004828.2, ENSG00000259109, AC005280.2, ENSG00000285006, AC005225.1, ACOT1, ENSG00000279026, ENSG00000222604, ENSG00000119660, AC007686.4, ENSG00000289347, CEP128, ENSG00000242163, AL157688.1, RNU6-835P, ENSG00000258538, KCNK10, AL138478.1, ENSG00000258752, ENSG00000275198, TTC7B, LINC02833, PRIMA1, SERPINA4,
SERPINA5, ENSG00000259084, ENSG00000275033, TCL1B, GSKIP, VRK1, ENSG00000258982, ENSG00000258504, AL157871.6, AL132711.1, SNORD114-18, MIR487A, MIR323B, ENSG00000223403, AL355836.3, AL049836.1, LINC00239, AL137779.1, SNORA28, MARK3, CKB, RN7SL634P, AHNAK2, ENSG00000279495, ENSG00000254279,
IGHV7-27, IGHV3-76, NIPA2, ENSG00000212528, AC021979.1, AC127522.1, NSMCE3, AC111152.2, ENSG00000271078, AC009268.3, LPCAT4, AQR, ENSG00000259665, ENSG00000270500, CSNK1A1P1, MIR8063, AC078909.1, ENSG00000288808, EIF2AK4, ANKRD63, PLCB2, PPP1R14D, AC020661.2, RPAP1, PLA2G4E,
PLA2G4D, AC090510.2, FDPSP4, UBR1, EIF3J, EIF3J-DT, ENSG00000259304, AC051619.7, ENSG00000235390, ENSG00000259342, SEMA6D, AC009558.1, ENSG00000287439, RN7SL307P, ENSG00000259531, SLC27A2, MIR7973-1, MIR7973-2, ENSG00000259712, ENSG00000259709, LOC105370829, ENSG00000285805, ENSG00000230183, SNORD13D, GCOM1,
MYZAP, ENSG00000259285, AQP9, ENSG00000282100, MIR2116, FOXB1, ENSG00000289162, ENSG00000259513, ENSG00000259564, AC009554.2, ENSG00000289571, ENSG00000291257, AC126323.5, ENSG00000259589, LOC124900364, RBPMS2, CILP, ANP32A, AC021818.1, LINC02205, TMEM202, PML, ISLR, STRA6, ENSG00000275527,
CSK, RPP25, PPCDC, ENSG00000291009, TSPAN3, ENSG00000280359, LINGO1-AS3, ENSG00000214646, ENSG00000290666, CHRNB4, ENSG00000290426, RNU6-415P, ENSG00000279235, MIR184, ANKRD34C-AS1, AC021483.2, LOC100420205, ENSG00000258010, ENSG00000279834, MEX3B, RPS17, ENSG00000278013, ENSG00000284803, AP3B2, SNHG21,
AC105339.6, SCARNA15, WHAMM, BNC1, TUBAP4, ENSG00000285667, ZNF592, ALPK3, ENSG00000259317, ENSG00000291212, RNU7-79P, KLHL25, NTRK3, LOC124903574, FANCI, KIF7, PLIN1, U7, TTLL13, ENSG00000261147, LOC124903590, ENSG00000258542, AC127520.1, RPL31P6, ENSG00000272298,
LINC01581, AC107976.1, ENSG00000280048, AC087477.5, LOC105371006, FAM169BP, MIR4714, AC015660.5, LYSMD4, ALDH1A3, PCSK6, PCSK6-AS1, RPL23AP5, RAB11FIP3, PRR35, METTL26, AL031714.1, SYNGR3, SNORD60, ENSG00000281010, ENSG00000260778, MIR6768, SRRM2, ZNF200, TIGD7,
ZNF75A, GLIS2, MGRN1, ENSG00000285567, VPS51P1, ENSG00000260764, LITAFD, USP7-AS1, ENSG00000285543, PRM3, LOC124900380, LITAF, AC131391.1, MIR193B, MIR365A, MIR6506, AC026401.2, COQ7, COQ7-DT, KNOP1, AC092132.1, ACSM5, THUMPD1, LDAF1, CCNYL7,
RBBP6, TNRC6A, ARHGAP17, HS3ST4, SPNS1, ENSG00000261067, AC109460.1, ENSG00000260908, TMEM219, TAOK2, ENSG00000273724, SMG1P5, SEPTIN1, DCTPP1, ZNF768, ENSG00000278922, PHKG2, AC135050.3, TGFB1I1, ENSG00000280132, ZNF267, ENSG00000260590, ENSG00000287163, ENSG00000261725, LOC100420642,
ENSG00000260347, ZNF423, MIR6771, AC007608.2, NOD2, AC009166.3, ENSG00000260887, CASC16, ENSG00000279722, AC007496.2, ENSG00000259725, MTND5P34, CES1, GNAO1-DT, NUP93, ENSG00000260148, ARL2BP, POLR2C, AC018552.2, CSNK2A2, AC009107.1, CNOT1, AC009081.1, AC018557.2, PDP2,
ENSG00000289415, MATCAP1, ENSG00000262691, HSD11B2, AC009061.1, ATP6V0D1, ATP6V0D1-DT, AGRP, GFOD2, NRN1L, NIP7, COG8, NQO1-AS1, VAC14, AC009087.1, ENSG00000260664, AC116667.1, RNU6-237P, MLKL, FA2H, ZFP1, ENSG00000280152, AC009054.2, ENSG00000291051, CPHXL2,
CPHXL, AC010528.1, AC009139.1, LINC02131, AC092376.3, MAFTRR, ENSG00000278985, AC092718.5, ENSG00000260682, AC099506.3, CEDORA, HSBP1, CDH13-AS2, ENSG00000288849, MLYCD, SLC38A8, CLMB, AC018695.8, ENSG00000289932, ENSG00000279142, AC136285.3, AC138512.1, ZC3H18, ENSG00000289151, RNF166,
CTU2, AC138028.6, ZNF778-DT, AC092120.1, SPATA33, AC133919.1, LINC02193, ENSG00000183688, LOC101927727, AC144836.1, RN7SL105P, WDR81, SERPINF1, ENSG00000279040, AC006435.1, MNT, ENSG00000272911, CLUH, AC027796.1, P2RX5, P2RX5-TAX1BP3, CYB5D2, SMTNL2, TM4SF5, ENSG00000230201,
AC004771.3, WSCD1, MED31, C17orf100, ENSG00000244283, MIR324, EIF5A, ENSG00000288748, ENSG00000288993, TMEM107, MYH10, CCDC42, MFSD6L, STX8, AC005548.1, ARHGAP44, ARHGAP44-AS1, COX10, COX10-DT, AC005863.1, ENSG00000279567, AC093484.2, ENSG00000239203, ZNF287, RNASEH1P2,
AC022596.1, AC104024.3, COPS3, AC020558.6, AC087164.1, SHMT1, TVP23B, AC090286.1, AC124066.1, RNU6-1057P, ENSG00000264662, AC069061.2, AC015688.6, POLDIP2, VMA12, ENSG00000258924, SLC46A1, UNC119, ALDOC, SEZ6, RNU6-711P, TP53I13, ENSG00000290082, AC127024.2, LRRC37B,
ENSG00000277511, NLE1, ENSG00000267315, SLFN13, CCL16, GGNBP2, LHX1-DT, SOCS7, CISD3, PCGF2, RPL23, SNORA21, MIR6779, ENSG00000266048, RDM1P5, CACNB1, MIEN1, CASC3, IGFBP4, KRT23, KRTAP1-4, KRTAP2-4, KRT36, GAST, CNP,
KAT2A, ENSG00000280183, RAMP2, RAMP2-AS1, VPS25, BECN1, MIR6781, LINC00671, NBR2, LOC124904140, ENSG00000267166, AC007993.2, ENSG00000261514, TMUB2, ASB16-AS1, FAM171A2, AC103703.1, FAM187A, PLCD3, GOSR2, ENSG00000261886, ENSG00000262633, PNPO, ENSG00000234494, MIR1203,
HOXB-AS1, RN7SL125P, CALCOCO2, ENSG00000251461, MIR6129, ZNF652, ZNF652-AS1, NGFR, TAC4, DLX3, ITGA3, MRPL27, EME1, RSAD1, MYCBPAP, AC021491.1, LUC7L3, AC005823.2, LINC01982, AC015943.1, ENSG00000263125, ENSG00000263096, AC090618.1, ANKFN1, ENSG00000261882,
AC015912.3, COIL, RN7SKP94, TSPOAP1-AS1, ENSG00000278863, VMP1, TBC1D3P1-DHX40P1, LOC105371848, ENSG00000267416, LOC100996660, AC025048.7, CA4, ENSG00000213228, METTL2A, ENSG00000271749, CYB561, PSMC5, FTSJ3, PECAM1, ENSG00000291117, ENSG00000270870, RNU6-928P, CACNG4, ENSG00000289877, RPL36AP48,
AMZ2, AC005332.1, MIR635, ABCA9-AS1, KCNJ2, KCNJ2-AS1, AC011990.1, COG1, CD300LD-AS1, ENSG00000266036, MIR3615, SUMO2, RECQL5, SAP30BP, EVPL, RPL7P49, RNU4-47P, AC068594.1, TNRC6C, AC021534.1, ENSG00000262772, LINC01979, LOC124904072, AC127496.3, ENSG00000280351,
AC027601.4, ENSG00000289913, NPLOC4, ANAPC11, ALYREF, SIRT7, LINC01970, SECTM1, METRNL, THOC1, ENSG00000263884, SCML2P1, ENSG00000266149, AP001094.1, TWSG1, TWSG1-DT, AP001033.3, ZNF415P1, PIGPP4, LINC01928, RNU6-324P, SEH1L, AP001198.2, C18orf15, LDLRAD4-AS3,
MIR4526, ENSG00000267756, AC015878.2, CABYR, ENSG00000266181, ENSG00000263829, CDH2-AS1, MIR302F, DSG1, AC017100.1, ENSG00000280380, RPS27P28, GALNT1, LOC105372068, LOC101927857, ENSG00000279034, RPL17P45, RIT2, AC100779.1, SYT4, LOXHD1, AC090241.3, MTCO2P2, ZBTB7C, ENSG00000279629,
AC100778.2, ENSG00000202093, SCARNA17, ENSG00000252139, ENSG00000267322, MIR4320, MYO5B, POLI, ENSG00000277324, AC007673.1, LINC01929, LINC01416, AC006305.1, WDR7-OT1, ONECUT2, AC105105.2, AC105105.3, ENSG00000267269, RNU6-567P, RNU6-116P, AC027514.1, AC064801.1, AC022726.1, AC022726.2, SERPINB8,
LOC105372165, LINC01538, AC023394.2, PRPF19P1, DSEL, DSEL-AS1, AC068112.1, AC096708.2, ENSG00000264845, ENSG00000265352, AC090398.2, CCND3P2, AC027575.2, LOC124900408, AC134978.1, ENSG00000267628, PARD6G, MIER2, AC004156.1, PTBP1, NDUFS7, REEP6, AC005256.1, CSNK1G2, MKNK2,
RNU6-993P, HMG20B, TBXA2R, MRPL54, MATK, SIRT6, ANKRD24, LONP1, FUT6, FUT3, ALKBH7, ADGRE1, MCOLN1, STXBP2, AC008763.1, TGFBR3L, ENSG00000268149, SNAPC2, FBN3, ENSG00000279827, PRAM1, MBD3L1, ZNF317, ENSG00000267775, TYK2,
CDC37, MIR1181, AP1M2, HIKESHIP2, SMARCA4, KANK2, ENSG00000267082, PRKCSH, ODAD3, ZNF440, ENSG00000214189, ENSG00000290812, ZNF44, AC010422.4, ENSG00000269693, MIR6515, C19orf53, RLN3, DDX39A, GIPC1, OR7C1, OR7A5, MIR1470, ENSG00000279198, ENSG00000289330,
SMIM7, ENSG00000268790, DDA1, ANO8, MVB12A, AC010319.3, UNC13A, MPV17L2, AC010335.1, KLHL26, ENSG00000280282, GATAD2A, ENSG00000266904, ZNF506, ENSG00000267581, ZNF682, ENSG00000279039, ENSG00000288815, ENSG00000289297, ZNF708, ZNF738, BNIP3P32, BNIP3P35, ENSG00000277493, LINC02987,
SLC25A1P5, RN7SL789P, AC008738.2, PDCD2L, AC020910.2, UPK1A, ENSG00000267786, SYNE4, WDR62, THAP8, ENSG00000225975, ZNF850, ZNF850-DT, ZNF829, ZNF568, ZNF527, ZNF571, ENSG00000289748, SIPA1L3, PSMD8, MAP4K1-AS1, AC010605.1, ZFP36, ENSG00000288770, AC008537.4,
CYP2B7P, AC092071.1, AC011462.2, DEDD2, ZNF526, TEX101, ZNF576, IRGQ, SRRM5, ZNF235, ENSG00000267173, ZNF285, BCL3, ENSG00000236807, LOC124900431, BCAM, FBXO46, ENSG00000277748, PRKD2, LOC124904731, C5AR2, MEIS3, ELSPBP1, CARD8-AS1, RPL18,
CA11, AC026803.1, AC026803.2, RPS11, AC011495.2, PTOV1, LOC124904802, LOC105372441, KLK8, KLK11, ENSG00000269253, ZNF836, ENSG00000267827, AC010320.1, ENSG00000288953, ZNF816, ZNF816-ZNF321P, ZNF677, ENSG00000290987, ZNF525, VN1R103P, MIR520F, MIR518D, CACNG6, CNOT3,
ENSG00000224730, ENSG00000267507, BRSK1, TMEM190, AC020922.3, RPL28, UBE2S, AC010525.1, ENSG00000213014, ZNF582, ZNF582-DT, PEG3, ZIM2, ZNF548, ENSG00000269533, ZNF419, ENSG00000268107, ZNF135, ZNF324, ZBTB45, ENSG00000223751, AC116609.2, RPS7, LOC124907726, ENSG00000188765,
ALLC, SOX11, ENSG00000224128, AC017053.1, LINC00487, MBOAT2, IAH1, LOC101929691, LOC100506474, ENSG00000279663, PSMC1P10, MSGN1, AC079148.2, RDH14, OSR1, RNU6-961P, RN7SL140P, SDC1, ENSG00000235497, ENSG00000237953, ENSG00000229593, RAB10, RPS2P15, ENSG00000145835, TRIM54,
MRPL33, ENSG00000277035, WDR43, ENSG00000288553, SLC30A6, NLRC4, FEZ2, RNU6-939P, PIRAT1, TTC39DP, SLC8A1, LINC01914, PKDCC, EML4, EML4-AS1, ENSG00000289082, THADA, C1GALT1C1L, ABCG5, ABCG8, PREPL, AC009236.2, ATP6V1E2, SOCS5, ENSG00000226473,
FOXN2, STON1, LINC01867, MIR4431, LOC105369165, ENSG00000235937, AC008280.3, CCDC88A, PPP4R3B-DT, EFEMP1, AC068193.1, BCL11A, REL, REL-DT, AC107081.4, TMEM17, AC012368.2, LOC105374769, ETAA1, AC017083.2, APLF, FBXO48, BMP10, NFU1, AC016700.3,
ENSG00000233870, ENSG00000233971, CYP26B1, EGR4, MOGS, AC005041.5, SEMA4F, HK2-DT, AC110614.1, SUCLA2P2, LINC01809, SH2D6, USP39, AC012511.1, ENSG00000231351, RGPD2, THNSL2, RN7SL210P, NCAPH, ZAP70, ENSG00000270699, SLC67A2, TMEM182, AC011593.1, LOC124908058,
POU3F3, AC018730.1, TSLIG2, ENSG00000272994, ENSG00000230353, SULT1C5P, ENSG00000271284, MTLN, ENSG00000216867, CKAP2L, DPP10-AS1, AC009303.3, SCTR, ENSG00000286481, AC012508.1, AC012508.2, WDR33, ENSG00000289374, GRAMD4P8, AC097532.2, AC097532.3, LYPD1, ENSG00000289534, LOC124900519, AC078882.1,
AC009951.5, AC009480.1, RNU6-601P, CACNB4, TUBAP13, ENSG00000228837, MTND4P28, RPLP0P7, ERMN, DAPL1, AC008277.1, ENSG00000230783, LINC01806, SLC4A10, ENSG00000230918, RN7SL813P, MIR4774, METTL5, UBR3, GAD1, AC007405.2, SLC25A12, ENSG00000288958, ENSG00000232555, LOC105373742,
ENSG00000280414, ATP5MC3, AC016751.2, PPIAP67, RNU6ATAC14P, AC093911.1, ENSG00000236153, AC017071.1, ENSG00000224323, ENSG00000227227, HIBCH, NABP1, ENSG00000288900, PCGEM1, LINC01827, C2orf66, HSPE1, HSPE1-MOB4, RNU7-147P, SUMO1, ENSG00000289490, CYP20A1, LOC100287498, LOC100419685, AC008269.2,
ENSG00000229647, AC096772.1, MIR4775, CRYGD, CPS1-IT1, RNA5SP119, LINC01878, BARD1, FN1, ENSG00000230695, LOC102724849, AC012462.2, TNP1, CATIP-AS2, NHEJ1, GLB1L, STK16, RN7SKP213, AC009955.2, ENSG00000225911, CT75, SGPP2, MOGAT1, MRPL44, AGFG1,
SCYGR3, LOC124907995, FBXO36, RNU6-451P, ENSG00000283202, CAB39, RNU6-268P, ENSG00000230385, C2orf72, HTR2B, RNU1-93P, NPPC, UGT1A1, PRLH, ENSG00000288857, AC145625.2, MIR4269, AC079612.2, OR6B3, COPS9, RNPEPL1, SNED1, RTP5, ENSG00000291147, LOC100289473,
PDYN-AS1, PTPRA, UBOX5-AS1, ENSG00000289183, ITPA, ENSG00000289494, ADAM33, RN7SL498P, LRRN4, RN7SL547P, ENSG00000230990, ENSG00000236811, AL035045.1, RNU7-137P, DTD1, LINC00652, LCDR, RNA5SP477, KIZ-AS1, ENSG00000289431, AL109807.1, PYGB, TPX2, AL031658.2, RNA5SP482,
TM9SF4, COMMD7, ENSG00000285382, ENSG00000237662, CDK5RAP1, ENSG00000288878, RALY-AS1, AL031668.1, MIR4755, AL121895.2, AAR2, TGIF2, SRC, ENSG00000235044, TGM2, AL359555.2, MAFB, RNU6-743P, SRSF6, ENSG00000288000, ENSG00000277611, GTSF1L, JPH2, MIR3646, ENSG00000226243,
ENSG00000243995, LOC105372630, EYA2-AS1, AL031666.3, ENSG00000224565, AL357558.3, AL133342.1, RNU6-147P, LINC01429, AC006076.1, CYP24A1, AL133335.1, PCK1, ENSG00000215440, AL160410.1, AL389889.2, AL389889.1, MIR548AG2, AL121910.1, TAF4, MIR3195, ENSG00000289236, HRH3, LAMA5, RPS21,
RPS21-DT, ENSG00000275437, BX640514.1, AL450469.1, LINC00659, GMEB2, ARFRP1, ZGPAT, LOC124900471, ENSG00000275945, LIPI, RBM11, ABCC13, HSPA13, ENSG00000291290, ENSG00000280082, ENSG00000244676, TMPRSS15, AL157359.1, ENSG00000271486, RN7SKP147, AF241725.1, LINC00113, RWDD2B, AF124730.1,
BACH1-IT3, ENSG00000250973, KRTAP13-2, ENSG00000218125, KRTAP20-2, ENSG00000228941, TIAM1-AS1, ENSG00000289939, DONSON, CRYZL1, SLC5A3, MRPS6, ENSG00000272657, ENSG00000234703, ENSG00000231300, LINC01436, RNU6-992P, ENSG00000214889, RNA5SP491, DSCR9, DSCR4, DSCR8, ENSG00000237373, ENSG00000227406, B3GALT5-AS1,
LINC00112, LINC00479, AP001619.1, PRDM15, SLC37A1, AP001628.2, WDR4, ERVH48-1, TRAPPC10, PFKL, KRTAP12-2, LINC00316, COL18A1-AS2, AL133493.2, FTCD, BID, TUBA8, ENSG00000283366, TBX1, RPL7AP70, ARVCF, AC006547.2, AIFM3, LRRC74B, ENSG00000206145,
ENSG00000290799, ASH2LP3, IGLV9-49, ENSG00000224144, ENSG00000253889, BCR, BCRP8, FAM230I, GUSBP11, ZNF70, SLC2A11, AP000350.5, LHFPL7, AL022323.3, AL022323.5, LINC02559, LINC01638, ENSG00000227838, MN1, RN7SL757P, CCDC117, RNU6-810P, AC005529.1, GAL3ST1, SMTN,
INPP5J, RNF185, MIR3928, PRR14L, DEPDC5, ENSG00000285404, ENSG00000230866, SLC5A1, Z82173.1, ENSG00000279805, MTCO3P20, MTCYBP34, FOXRED2, AL022313.4, TPTEP2-CSNK1E, JOSD1, CBX6, MIEF1, ATF4, GRAP2, ENSG00000172912, RPL4P6, SLC25A17, DESI1, XRCC6,
ENSG00000226989, MPPED1, UPK3A, ENSG00000289160, ENSG00000235159, ENSG00000289044, ENSG00000197182, MIRLET7B, TTC38, AL031593.1, MIR6821, AL022328.3, AL022328.1, MAPK11, PLXNB2, CHL1-AS1, AC087428.1, ENSG00000253049, ENSG00000287720, EGOT, BHLHE40, BHLHE40-AS1, ENSG00000229642, GRM7-AS3, AC077690.1,
OXTR, CPNE9, AC022382.2, CAMK1, RPUSD3, VHL, AC022001.2, TIMP4, ENSG00000236062, RAF1, ENSG00000290072, AC034198.2, SNORA7A, NUP210, LINC01267, MRPS25, ENSG00000226427, COLQ, OXNAD1, LINC00690, ENSG00000224039, ZNF385D-AS2, RNU6-788P, ENSG00000272554, ENSG00000213872,
LRRC3B, ENSG00000225386, SLC4A7, ENSG00000230807, ENSG00000223968, EOMES, RPL34P11, AC116035.1, STT3B, OSBPL10-AS1, ENSG00000237676, RN7SL296P, CRTAP, RPS16P4, GOLGA4-AS1, ENSG00000237982, CCR8, RPL14, MRPS31P1, LOC124906232, CCDC13-AS1, ENSG00000232375, LIMD1, FYCO1, PTPN23,
PTPN23-DT, CSPG5, VPS26BP1, CCDC51, TMA7, CELSR3, ENSG00000228350, CIMIP7, MST1R, AC105935.1, SEMA3F-AS1, RASSF1, RASSF1-AS1, NPRL2, CYB561D2, ENSG00000272104, TMEM115, CISH, PPM1M, NT5DC2, MUSTN1, ENSG00000272305, CACNA1D, LOC124900563, ARHGEF3-AS1,
AC098479.1, CFAP20DC-AS1, CFAP20DC, ENSG00000243295, SNRPB2P1, KRT8P35, ENSG00000240359, SYNPR, SYNPR-AS1, SNTN, ADAMTS9-AS1, KBTBD8, PROK2, LOC105377156, LOC124909396, SHQ1, PPP4R2, LINC02050, AC017015.2, LINC00506, RNU6-873P, EPHA3, ARL13B, ENSG00000239614, EPHA6,
LOC124909397, OR5H4P, LINC00973, NIT2, IMPG2, RNY1P12, ENSG00000242759, IFT57, LOC124906382, DPPA4, ENSG00000241257, LINC01205, ENSG00000230618, TAGLN3, SLC9C1, LINC02044, AC128687.2, ZNF80, MIR568, MIR4796, RN7SL815P, RPL10P7, CFAP91, ENSG00000285585, ENSG00000288667,
ENSG00000282950, NDUFB4, PARP14, MIR7110, AC022336.2, MIR5092, RNU6-232P, FAM86JP, AC092903.2, SLC41A3-AS1, RNU6-1047P, RUVBL1-AS1, GATA2, AC112484.1, AC108673.2, ENSG00000243832, DPPA4P2, AC072039.2, DZIP1L, FOXL2, FOXL2NB, MRPS22, AC108727.1, ATP1B3, RNU7-47P,
PCOLCE2, SLC9A9-AS1, ENSG00000289986, ENSG00000241695, CPB1, TSC22D2, LOC105374171, AC104472.5, AC091607.2, KCNAB1-AS2, IQCJ, MIR16-2, MIR15B, RPL23AP42, ENSG00000243044, RN7SKP298, SERPINI2, HMGN2P26, TERC, Telomerase-vert, ENSG00000240373, PRKCI, CLDN11, ENSG00000285218, ENSG00000241416,
AC061708.1, RNU6-348P, ENSG00000224611, LINC02068, ENSG00000289417, NAALADL2-AS3, EI24P1, EI24P6, ENSG00000231888, AC026355.3, RNA5SP148, ZNF639, RPL29P34, ACTL6A, AC083801.2, MCF2L2, ENSG00000251730, KLHL6, YEATS2, ABCC5, HTR3C, AC131235.3, AC107294.1, ENSG00000288576, C3orf70,
EHHADH-AS1, EHHADH, MIR5588, NMRAL2P, ENSG00000226859, EIF4A2, AC112907.3, LOC101929130, RTP4, AC022498.1, LPP-AS2, RNU6-1109P, CLDN1, OSTN-AS1, ENSG00000232873, ENSG00000224769, ENSG00000272741, NRROS, ENSG00000288990, LMLN, ENSG00000251689, PCGF3-AS2, HTT, HGFAC, ENSG00000251587,
LINC01587, CRMP1, PPP2R2C, MRFAP1L2, LINC02482, ENSG00000287331, ENSG00000245468, HMX1, LOC105369250, WDR1, ENSG00000289865, ENSG00000250074, ENSG00000287154, MIR572, LOC107986178, ENSG00000246095, ZBED11, ENSG00000288606, FGFBP1, ENSG00000250611, MTCO3P44, CCKAR, ENSG00000251182, ENSG00000286212, AC097535.1,
AC016687.2, LOC124900893, TBC1D1, LOC124900183, MIR4802, PHOX2B-AS1, RN7SL691P, ENSG00000248320, COX7B2, NFXL1, OCIAD2, USP46-DT, ERVMER34-1, FIP1L1, ENSG00000282278, AC098868.1, ENSG00000249727, LINC02358, LINC02619, LINC02496, LOC100419046, RNU6-95P, LOC101930041, LOC100289568, ENSG00000251427,
ENSG00000249763, ENSG00000249051, ENSG00000249942, AC096759.2, RCHY1, THAP6, NAAA, CXCL10, RPL36P8, RNU6-145P, ENSG00000270244, SEPTIN11, ENSG00000289586, ENSG00000288888, BMP2K, LINC00989, RN7SL552P, RNU6-469P, LOC100419572, HSD17B13, SPARCL1, DMP1, ABCG2, ENSG00000249934, PYURF,
PIGY, ENSG00000241103, ENSG00000248510, ADH5, LOC100507053, ADH1A, TRMT10A, LAMTOR3, CXXC4-AS1, AC004069.1, TBCK, AIMP1, DKK2, CYP2U1, AC107071.1, ENSG00000249257, AC004067.1, CFI, ENSG00000285330, RN7SL275P, ENSG00000288691, ENSG00000240459, ANK2-AS1, RN7SL184P, PGAM4P2,
AC106892.1, ENSG00000230671, ENSG00000250458, ENSG00000282855, ENSG00000275647, ENSG00000251195, AC108052.1, SERF1AP1, AC131956.2, AC131956.3, ENSG00000248795, AC093766.1, RNU6-506P, LINC02432, ENSG00000249806, HSPD1P5, ENSG00000249245, AC108206.1, EDNRA, ENSG00000225176, DCLK2, AC112242.2, ENSG00000251249, MIR3140, TLR2P1,
DCHS2, ENSG00000249924, YWHAEP4, GASK1B-AS1, LOC124900922, SPMIP2, AC021134.1, ENSG00000250027, RPL35AP12, ENSG00000177803, ENSG00000250725, LINC01179, AC097487.1, RN7SL776P, DDX60L, ENSG00000279384, HPF1, LINC02431, GALNTL6, LOC105377543, LOC100419741, ENSG00000289149, ENSG00000248480, LINC01098, AC020551.1,
AC108169.1, AC079226.1, ENSG00000250292, ENSG00000249056, MIR3945HG, MIR3945, ENSG00000249539, ZFP42, LOC107986337, EXOC3, ENSG00000221990, ENSG00000248949, AC126768.1, AC126768.2, ENSG00000249808, ENSG00000248118, LINC02236, MIR4278, ENSG00000278877, AC012640.3, CTNND2, RPS23P5, ENSG00000286970, ENSG00000250662, ENSG00000249332,
AC020980.1, ENSG00000214132, CDH18-AS1, CDH12, RNU6-374P, GOLPH3, ENSG00000272086, MTMR12, ENSG00000250672, AC034232.2, ENSG00000250914, ENSG00000215158, RAD1, BRIX1, NADK2-AS1, CPLANE1, NUP155, EGFLAM-AS4, C6, AC034222.2, ENSG00000248668, AC008808.1, LINC02106, AC091860.2, PELO-AS1,
ENSG00000280159, AC034238.3, MAP3K1, AC008877.1, ENSG00000248846, LOC101928819, AC010273.3, KGD4, MAP1B, LINC01386, LINC01332, FAM169A, ENSG00000289535, ENSG00000249157, RNU6-680P, ENSG00000250574, AC008581.1, PDE8B, MTX3, ENSG00000251366, AC008434.1, CKMT2, RPL5P16, SCARNA18, VCAN-AS1,
AC114971.1, TMEM161B, MEF2C-AS1, ENSG00000249514, ARRDC3, AC093298.2, ARB2A, ARB2A-DT, AC025766.1, RPL7P18, ENSG00000276514, ENSG00000225165, ELL2, AC104123.1, AC008883.3, ENSG00000250391, EIF3KP1, NUDT12, ENSG00000272523, MIR548F3, ENSG00000270779, EPB41L4A-DT, ENSG00000290027, ENSG00000250472, AC008494.2,
LOC105379130, CCT5P1, ATG12, LOC107986375, AC093534.2, ENSG00000251477, ENSG00000250891, RNA5SP190, PRELID3BP8, LOC102467226, AC113398.2, CDC42SE2, ACSL6-AS1, ACSL6, ENSG00000231585, ENSG00000281938, ENSG00000235775, MIR6830, SEPTIN8, LOC105379178, RPS10P11, ENSG00000280420, SLC25A48, AC002428.2, CTB-1I21.1,
ENSG00000250159, AC104116.1, ENSG00000254363, PCDHA1, ENSG00000288892, ENSG00000272154, PCDHB5, PCDHB12, PCDHGA10, PCDHGC3, AC005753.3, ENSG00000213488, ENSG00000201423, POU4F3, JAKMIP2-AS1, ENSG00000249834, AC008627.1, SH3TC2-DT, PCYOX1L, ENSG00000253618, ZNF300, LOC100420127, ENSG00000253897, AC011374.1, SPARC,
GLULP1, GALNT10, SAP30L-AS1, AC026688.2, MIR1303, AC010476.2, RNA5SP199, SGCD, EBF1, ENSG00000279204, PWWP2A, ENSG00000247699, ENSG00000248222, ENSG00000279752, C5orf58, RANBP17, ENSG00000253213, NPM1, ENSG00000270243, LOC107986482, ENSG00000213376, ENSG00000270839, OR1X1P, FAM153CP, N4BP3
